Absent pulse
Homo sapiens, Human Phenotype Ontology gene annotations

The pulsation of an artery where the pulse is taken (e.g. the radial artery at the wrist) cannot be detected on physical examination.

Identifier: HP:0032554
Parent terms: is a Abnormal pulse

Genes with this phenotype in their diseases (3):
- HLA-B (major histocompatibility complex, class I, B): Takayasu arteritis (ORPHA:3287, frequent)
- IL12B (interleukin 12B): Takayasu arteritis (ORPHA:3287, frequent)
- MLX (MAX dimerization protein MLX): Takayasu arteritis (ORPHA:3287, frequent)
